Cell type: Medullary reticular cells, Lymph node
Species: Mus musculus
Database: singleCellBase
Papers: Remodeling of light and dark zone follicular dendritic cells governs germinal center responses
Tissue: Lymph node

Markers, PMID 32424359 (1):
Lum
